Term: ICD10:Q91
Species: Homo sapiens
Database: DISEASES (Jensen lab), knowledge channel; confidence from 1 to 5

Genes annotated directly (2):
- AADAC (arylacetamide deacetylase): confidence 5, MedlinePlus
- ABAT (4-aminobutyrate aminotransferase): confidence 5, MedlinePlus
